Organism: Danio rerio
Source: ZFIN single-gene phenotypes, by affected structure or process
Aspect: zebrafish anatomy

Genes whose perturbation gives this phenotype (69):
- apol1 (apolipoprotein L1): (edematous) AB/EKW + MO2-apol1 ZDB-PUB-150707-1
- mir210 (microRNA 210): (increased amount) mir210<nju49/nju49> ZDB-PUB-181230-12
- pi4kb (phosphatidylinositol 4-kinase, catalytic, beta): (edematous) pi4kb<zf3540/zf3540> ZDB-PUB-201229-18; (edematous) pi4kb<zf3541/zf3541> ZDB-PUB-201229-18
- zfp36l2 (ZFP36 like 2 zinc finger CCCH-type): (physical object quality) WT + MO1-zfp36l2 ZDB-PUB-240207-1
- trappc11 (trafficking protein particle complex subunit 11): (increased size) AB + MO1-trappc11 ZDB-PUB-230226-32
- rps15a (ribosomal protein S15a): (decreased thickness) WT + MO2-rps15a ZDB-PUB-180807-13
- ptk2ab (protein tyrosine kinase 2ab): (nucleus spatial pattern) WT + MO6-ptk2ab ZDB-PUB-200226-12
- naa10 (N-alpha-acetyltransferase 10, NatA catalytic subuni): (increased size) WT + MO1-naa10 ZDB-PUB-150808-2
- apoc1 (apolipoprotein C1): (epiboly temporally extended) WT + MO3-apoc1 ZDB-PUB-131204-4
- cacnb4b (calcium voltage-gated channel auxiliary subunit beta 4b): (nucleus mislocalised) WIK + MO1-cacnb4b ZDB-PUB-080124-6; (nucleus dispersed) WIK + MO1-cacnb4b ZDB-PUB-080124-6; (nucleus decreased size) WIK + MO1-cacnb4b ZDB-PUB-080124-6; 2 more
- pou5f3 (POU domain, class 5, transcription factor 3): (vesicle present) pou5f3<m793/m793> (AB) ZDB-PUB-080218-29; (actin filament spatial pattern) pou5f3<m793/m793> (AB) ZDB-PUB-080218-29; (morphology) pou5f3<m793/m793> (AB) ZDB-PUB-080218-29; 8 more
- pdcd11 (programmed cell death 11): (decreased amount) pdcd11<zf3478/zf3478> ZDB-PUB-200728-20
- pum2 (pumilio RNA-binding family member 2): (lipid droplet decreased amount) pum2<zf3276/zf3276> ZDB-PUB-191011-16
- dchs1b (dachsous cadherin-related 1b): (nucleus spatial pattern) dchs1b<fh275/fh275> ZDB-PUB-150711-1
- ctnnb1 (catenin beta 1): (edematous) lri500Tg + MO3-ctnnb1 ZDB-PUB-170526-11
- eomesa (eomesodermin homolog a): (nucleus morphology) eomesa<fh105/fh105> (AB) ZDB-PUB-111207-4; (nucleus aggregated) eomesa<fh105/fh105> (AB) ZDB-PUB-111207-4
- sass6 (SAS-6 centriolar assembly protein): (increased size) sass6<p37mfa/p37mfa> ZDB-PUB-121210-10
- npnta (nephronectin a): (edematous) WT + MO2-npnta ZDB-PUB-170510-23; (edematous) WT + MO2-npnta ZDB-PUB-211101-3
- sdcbp2 (syndecan binding protein (syntenin) 2): (actin cytoskeleton disorganized) AB + MO1-sdcbp2 ZDB-PUB-120314-11
- ambra1b (autophagy and beclin 1 regulator 1b): (edematous) WT + MO1-ambra1b ZDB-PUB-130201-15
- npc1 (Niemann-Pick disease, type C1): (cholesterol increased amount) npc1<hg37/hg37> ZDB-PUB-180824-1
- mxtx2 (mix-type homeobox gene 2): (disorganized) WT + MO1-mxtx2 ZDB-PUB-071227-13
- alpk2 (alpha kinase 2): (edematous) AB + MO1-alpk2 + MO2-alpk2 ZDB-PUB-180612-3; (edematous) alpk2<zf1093/zf1093> ZDB-PUB-180612-3
- ssbp1 (single-stranded DNA binding protein 1): (edematous) WT + MO3-ssbp1 ZDB-PUB-190925-15
- stc1l (stanniocalcin 1, like): (calcified) stc1l<mi610/mi610> ZDB-PUB-231115-8; (increased amount) stc1l<mi610/mi610>; mi602Tg ZDB-PUB-210428-15
- ctps1b (CTP synthase 1b): (edematous) AB + MO1-ctps1b ZDB-PUB-180923-1
- elmo1 (engulfment and cell motility 1 (ced-12 homolog, C. elegans)): (neutrophil migration decreased process quality) elmo1<szy103/szy103>; nz50Tg/nz50Tg ZDB-PUB-220108-4; (neutrophil migration decreased process quality) elmo1<szy103/szy103> ZDB-PUB-220108-4; (leukocyte migration decreased process quality) elmo1<szy103/szy103> ZDB-PUB-220108-4
- nanog (nanog homeobox): (absent) nanog<m1435/m1435> ZDB-PUB-171204-8; (morphology) TU + MO1-nanog ZDB-PUB-120326-3; (filamentous actin absent) nanog<a166/a166> ZDB-PUB-171204-9; 9 more
- mlxip (MLX interacting protein): (disorganized) kca6Tg + MO1-mlxip ZDB-PUB-201002-146
- npc2.1 (NPC intracellular cholesterol transporter 2, tandem duplicate 1): (cholesterol increased amount) npc2.1<y536/y536> (EKW) ZDB-PUB-210317-6
- slc7a6os (solute carrier family 7 member 6 opposite strand): (edematous) AB + MO1-slc7a6os ZDB-PUB-150325-2
- trim35-28 (tripartite motif containing 35-28): (neutrophil increased amount) trim35-28<hkz12/hkz12> ZDB-PUB-200514-1
- syne2b (spectrin repeat containing, nuclear envelope 2b): (nucleus movement quality) syne2b<sdu37/sdu37> ZDB-PUB-210706-10
- ybx1 (Y box binding protein 1): (nucleus increased amount) ybx1<sg8/+> ZDB-PUB-130919-1
- dgat2 (diacylglycerol O-acyltransferase 2): (lipid droplet increased amount) dgat2<sa13945/sa13945>; mw85Tg/mw85Tg ZDB-PUB-241114-41; (very-low-density lipoprotein particle decreased size) dgat2<sa13945/sa13945> ZDB-PUB-241114-41; (low-density lipoprotein particle increased size) dgat2<sa13945/sa13945> ZDB-PUB-241114-41; 8 more
- cep104 (centrosomal protein 104): (morphology) AB + CRISPR1-cep104 + CRISPR2-cep104 ZDB-PUB-190815-7
- tatdn1 (TatD DNase domain containing 1): (morphology) AB + MO1-tatdn1 ZDB-PUB-121206-10; (morphology) AB + MO2-tatdn1 ZDB-PUB-121206-10
- rpl10a (ribosomal protein L10a): (edematous) rpl10a<myz1/myz1> (AB) ZDB-PUB-191204-19
- ikbkb (inhibitor of nuclear factor kappa B kinase subunit beta): (increased size) ikbkb<sq302/sq302> ZDB-PUB-170817-11
- cacnb4a (calcium voltage-gated channel auxiliary subunit beta 4a): (nucleus dispersed) WIK + MO1-cacnb4a ZDB-PUB-080124-6; (nucleus aggregated) WIK + MO1-cacnb4a ZDB-PUB-080124-6; (nucleus increased size) WIK + MO1-cacnb4a ZDB-PUB-080124-6; 2 more
- trpv6 (transient receptor potential cation channel, subfamily V, member 6): (ionocyte increased amount) trpv6<mi605/mi605>; mi602Tg/mi602Tg ZDB-PUB-210922-25
- tm4sf5 (transmembrane 4 L six family member 5): (mislocalised) WT + MO1-tm4sf5 ZDB-PUB-140605-1
- apoa2 (apolipoprotein A-II): (nucleus shape) WT + MO1-apoa2 ZDB-PUB-110110-39; (nucleus dense) WT + MO1-apoa2 ZDB-PUB-110110-39; (nucleus irregular spatial pattern) WT + MO1-apoa2 + MO2-apoa2 ZDB-PUB-110110-39; 3 more
- diaph2 (diaphanous related formin 2): (filamentous actin absent) WT + MO2-diaph2 ZDB-PUB-081028-11
- ca2 (carbonic anhydrase 2): (absent) ca2<ot206/ot206> ZDB-PUB-201022-13; (proton transmembrane transport decreased occurrence) ca2<ot206/ot206> ZDB-PUB-201022-13
- slc30a1a (solute carrier family 30 member 1a): (spatial pattern) slc30a1a<sa17/sa17> (TL) ZDB-PUB-200403-148; (spatial pattern) WT + MO1-slc30a1a + MO4-tp53 ZDB-PUB-200403-148
- foxi3a (forkhead box I3a): (cell absent) WT + MO6-foxi3a ZDB-PUB-070625-18
- anln (anillin, actin binding protein): (edematous) AB + MO3-anln ZDB-PUB-140513-261
- ambra1a (autophagy and beclin 1 regulator 1a): (edematous) WT + MO1-ambra1a ZDB-PUB-130201-15
- nostrin (nitric oxide synthase trafficking): (edematous) AB + MO4-nostrin ZDB-PUB-130904-20
- kmo (kynurenine 3-monooxygenase): (edematous) AB + MO2-kmo ZDB-PUB-160330-9; (edematous) AB + MO1-kmo ZDB-PUB-160330-9
- ctps1a (CTP synthase 1a): (edematous) AB + MO1-ctps1a ZDB-PUB-180923-1
- nphs1 (NPHS1 adhesion molecule, nephrin): (edematous) WT + MO3-nphs1 ZDB-PUB-190604-6
- farp1 (FERM, ARH/RhoGEF and pleckstrin domain protein 1): (edematous) lri500Tg + MO1-farp1 ZDB-PUB-180526-7
- prmt7 (protein arginine methyltransferase 7): (actin filament organization decreased occurrence) AB + MO1-prmt7 ZDB-PUB-181102-4; (nucleus distributed) AB + MO1-prmt7 ZDB-PUB-181102-4; (increased width) AB + MO1-prmt7 ZDB-PUB-181102-4; 2 more
- slc71a1-2 (solute carrier family 71 member 1-2): (ammonium excretion decreased process quality) WT + MO2-mfsd14a2 ZDB-PUB-220921-22
- ptpn6 (protein tyrosine phosphatase non-receptor type 6): (edematous) WT + MO1-ptpn6 ZDB-PUB-130131-13
- vegfaa (vascular endothelial growth factor Aa): (edematous) WT + MO10-vegfaa ZDB-PUB-170510-23
- fars2 (phenylalanyl-tRNA synthetase 2, mitochondrial): (increased size) AB + MO2-fars2 ZDB-PUB-210922-11; (increased size) AB + MO1-fars2 ZDB-PUB-210922-11
- dnm2b (dynamin 2b): (edematous) AB + MO1-dnm2b ZDB-PUB-170214-186
- scarna1: (deformed) AB + MO1-scarna1 ZDB-PUB-150429-4
- foxi3b (forkhead box I3b): (cell absent) WT + MO5-foxi3b ZDB-PUB-070625-18
- igf2bp3 (insulin like growth factor 2 mRNA binding protein 3): (distended) igf2bp3<ws001/ws001> (TU) ZDB-PUB-210703-41
- wt1a (WT1 transcription factor a): (edematous) EKW + MO2-wt1a ZDB-PUB-140826-17
- mogat3b (monoacylglycerol O-acyltransferase 3b): (opaque) mogat3b<c858/c858> ZDB-PUB-241114-41
- prkceb (protein kinase C, epsilon b): (edematous) AB + MO1-prkceb ZDB-PUB-170214-186
- mttp (microsomal triglyceride transfer protein): (lipid droplet present) mttp<c655/+>; mttp<y79/+> ZDB-PUB-200810-11; (lipid droplet present) mttp<y79/y79> ZDB-PUB-200810-11; (lipid droplet present) mttp<c655/c655> ZDB-PUB-200810-11
- apex1 (apurinic/apyrimidinic endodeoxyribonuclease 1): (nitric oxide increased amount) WT + MO4-apex1 ZDB-PUB-190427-6
- ctsba (cathepsin Ba): (decreased amount) ctsba<p24bdth/+> ZDB-PUB-160220-5; (decreased amount) ctsba<p24bdth/p24bdth> ZDB-PUB-160220-5

Further genes annotated to more specific terms (6):
satb2 nkd2a alkbh4 atrn mapkapk2a nkd1

Phenotype: yolk syncytial layer
Peripheral layer of the yolk cell including nuclei and non-yolky cytoplasm.
Identifier: ZFA:0000088
Synonyms: periblast; YSL
Parent terms: is a anatomical entity; is a embryonic structure
Child terms with annotated genes: external yolk syncytial layer (5); internal yolk syncytial layer (1); organizer inducing center (2)
